Compound: PD075559
Species: Homo sapiens
Database: Probes & Drugs

Targets (8):
- ADRA2C (adrenoceptor alpha 2C): biochemical pActivity 5.66
- ADRA1A (adrenoceptor alpha 1A): biochemical pActivity 9.49
- MAPT (microtubule associated protein tau): biochemical pActivity 4.97
- HTR1A (5-hydroxytryptamine receptor 1A): biochemical pActivity 8.82
- SMN1 (survival of motor neuron 1, telomeric): biochemical pActivity 4.9
- ADRA2A (adrenoceptor alpha 2A): biochemical pActivity 5.66
- ALDH1A1 (aldehyde dehydrogenase 1 family member A1): biochemical pActivity 4.85
- ADRA2B (adrenoceptor alpha 2B): biochemical pActivity 5.66
